# nuclear type mitochondrial complex I deficiency 27

Organism: Homo sapiens
Source: Alliance of Genome Resources disease annotations
Evidence codes: IAGP association of genotype and phenotype

A nuclear type mitochondrial complex I deficiency that has material basis in homozygous or compound heterozygous mutation in the MTFMT gene on chromosome 15q22.31.

Associated genes (1):
- MTFMT (mitochondrial methionyl-tRNA formyltransferase): implicated, IAGP

Identifier: DOID:0112090
Synonyms: MC1DN27
Parent terms: is a autosomal recessive disease; is a nuclear type mitochondrial complex I deficiency
